Therapeutic Target Database, successful target

Drugs by highest clinical status
Approved: Sutimlimab; Cinryze (modulator)
Phase 2: SAR445088
Phase 1: TS01 (modulator); SHP616 (inhibitor); ANX005 (inhibitor); TNT009 (inhibitor)
Investigative: PMID16460935C28 (inhibitor); Fucose (inhibitor)

Function: C1r activates C1s so that it can, in turn, activate C2 and C4. C1s B chain is a serine protease that combines with C1q and C1r to form C1, the first component of the classical pathway of the complement system.
EC number: EC 3.4.21.42
Class: Peptidase
Synonyms: Complement component 1 subcomponent s; Complement C1s subcomponent; C1-esterase; C1 esterase
Gene: C1S
Target: Complement C1s component (C1S)
